GO term: regulation of lymphocyte mediated immunity
Species: Macaca mulatta
Database: Gene Ontology annotations
Description: Any process that modulates the frequency, rate, or extent of lymphocyte mediated immunity.
Identifier: GO:0002706
Parent terms: is a regulation of leukocyte mediated immunity
Regulates: regulates lymphocyte mediated immunity
Child terms with annotated genes: negative regulation of lymphocyte mediated immunity (42); positive regulation of lymphocyte mediated immunity (94); regulation of T cell mediated immunity (87); regulation of B cell mediated immunity (30); regulation of natural killer cell mediated immunity (37)
Aspect: biological process
Evidence codes: IEA electronic annotation

Genes annotated directly (1):
- CD55 (CD55 molecule): involved in, IEA

Further genes annotated to more specific terms (140):
A0A5F7Z919 A0A5F8A6E2 A0A5F8AGU7 AGER AHR AP1G1 ARG1 ARRB2 AZGP1 B2M BTLA C4BPA C4BPB CADM1 CCR2 CD160 CD1A CD1B CD1C CD1D CD1E CD226 CD274 CD46 CD7
CD80 CD81 CLEC12B CLNK CR1 CR1L CR2 CRTAM CYRIB DENND1B F6S178 FADD FBXO38 FOXJ1 FOXP3 FZD5 GRB2 H9H2Y6 H9H333 HAVCR2 HFE HMCES IFNB1 IL12A IL12B
IL18 IL18R1 IL1B IL1R1 IL21 IL23A IL4 IL40 IL4I1 INPP5D KLRB1 KLRC1 KLRC2 KLRD1 KLRK1 KMT5C LAG3 LEP LILRB1 LOC100426197 LOC106995452 LOC106998081 LOC114678803 LOC694076 LOC694135
LOC694341 LOC694372 LOC694466 LOC694600 LOC714190 LOC719702 LOC720132 MAD2L2 MALT1 MAMU-A3 MAMU-DRA MAMU-E MAMU-F MAP3K7 MAPK3 MLH1 MR1 MSH2 NCKAP1L NCR3 NECTIN2 NECTIN4 NLRP3 PARP3 PAXIP1
PDCD1 PIK3C3 PIK3R6 PMS2 PRKAA1 PRKCZ PTPRC PVR RASGRP1 RASGRP4 RIF1 RIPK3 RSAD2 SERPINB9 SHLD1 SLAMF6 SLC15A4 SLC22A13 SMAD7 STX7 SUPT6H TBX21 TFRC TGFB1 TIGIT
TNFRSF14 TNFRSF1B TNFSF12 TNFSF13 TP53BP1 TRAF2 TRAF6 TREM2 TRPM4 UFL1 USP5 WAS YWHAG ZBTB1 ZP3
